# HIST1H2AL

Organism: Homo sapiens
Source: miEAA, NPInter mature

microRNAs (1):
- hsa-miR-10b-3p
